Disease: ACTH-independent macronodular adrenal hyperplasia 2
Species: Rattus norvegicus
Database: Alliance of Genome Resources disease annotations
Description: An ACTH-independent macronodular adrenal hyperplasia that has material basis in a combination of autosomal dominant and second hit somatic mutation in the ARMC5 gene on chromosome 16p11.2.
Identifier: DOID:0111624
Synonyms: AIMAH2; macronodular adrenal hyperplasia 2; primary macronodular adrenal hyperplasia
Parent terms: is a ACTH-independent macronodular adrenal hyperplasia; is a Cushing Syndrome
Evidence codes: IEA electronic annotation

Associated genes (1):
- Armc5 (armadillo repeat containing 5): implicated via orthology, IEA based on ARMC5 (Hsa)
